Organism: Drosophila melanogaster
Source: Gene Ontology annotations
Aspect: molecular function
Evidence codes: NAS non-traceable author statement

Genes annotated directly (1):
- CG6565 (uncharacterized protein): enables, NAS PMID:37516961

GO term: phosphatidylcholine transfer activity
Removes phosphatidylcholine from a membrane or a monolayer lipid particle, transports it through the aqueous phase while protected in a hydrophobic pocket, and brings it to an acceptor membrane or lipid particle.
Identifier: GO:0120019
Synonyms: phosphatidylcholine carrier activity
Parent terms: is a phospholipid transfer activity
